microRNA set: GO0009103 lipopolysaccharide biosynthetic process
Species: Mus musculus
Database: miEAA, miRWalk GO mature

microRNAs (2):
mmu-miR-26a-5p, mmu-miR-15a-5p
